Gene list: Reye syndrome
Species: Homo sapiens
Database: Enrichr library Rare Diseases AutoRIF ARCHS4 Predictions
Set type: genes associated with a disease
Resource: https://amp.pharm.mssm.edu/geneshot/

Genes (200):
CYP2C8, C1orf115, ABCB4, UGT1A4, FGB, GPT, PCK2, PCK1, PAH, ADH6, POR, SERPINC1, ADH1B, SERPINF2, FGA, TMT1A, ORM2, F13B, PON1, AGT, APOA5, GYS2, HSD17B6, DPYS, SERPIND1,
F9, APOH, F11, MBL2, HGD, TAT, ACADVL, HP, PC, MAOA, CYP2E1, KNG1, SERPINA4, UGT1A3, MTND4P20, ALB, HGFAC, BAAT, C2, HRG, NR1I2, AKR7A3, PLG, GBP7, RP5-966M1.6,
TMPRSS6, SELENOP, G6PC1, RETSAT, HPX, APOC4-APOC2, ALDH4A1, TST, CYP4A22, RBP5, APOC1, C4A, ACY1, ABCB11, CYP2J2, CYP2C18, HAO2, ACSS2, BHMT, ITIH1, AGXT, PLGLB2, HAO1, HPN, FMO3,
ACSM2A, SLC17A4, SLC10A1, C8A, ADH1C, SLC2A2, ITIH4, ARG1, TDO2, CFH, ALDH1L1, VTN, APOC3, CYP2C9, MAOB, EHHADH, AADAC, CYP4F12, C9, ACAA1, MLXIPL, CPB2, AFM, RP4-608O15.3, CFHR5,
UGT2B10, ABCG8, C8B, OTC, KHK, AOX1, UGT1A9, BHMT2, HABP2, SLC38A3, FTCD, AGXT2, ACOX2, GLYAT, UGT2B4, SHMT1, SLC22A7, GJB1, ANG, STBD1, CYP2D6, EPHX1, CFB, C4B, ALDH2,
A1CF, HPD, HPR, ACSM5, SEC16B, ENTPD5, SLC28A1, C3P1, UGT2B15, FGG, CYP8B1, ASL, AKR1C4, C4BPA, CYP4A11, ITIH3, UGT2B7, FMO5, CREB3L3, C6, ADH1A, SAA4, APCS, CFHR4, PCYT2,
ASGR2, NR1H4, SEPHS2, VNN1, MTARC2, SLCO1B1, CFHR3, AMBP, MST1, ACSM2B, FGL1, CYP2A6, RBP4, ANGPTL3, GATM, MTTP, CES1, F12, SLC22A1, SUCLG2, CFHR2, CES2, LDHD, NAT2, APOC2,
INHBC, GLYCTK, ADH4, F2, CYP4F2, MAT1A, ACOT12, PROC, ESRRA, C3, PRODH2, SLC27A2, HNF4A, F7, TMBIM1, GLUD1, ORM1, CCL15-CCL14, UROC1, ADI1, SERPINA1, SLC25A47, MOGAT2, PLA2G12B, TF
